Organism: Homo sapiens
Source: Rat Genome Database disease ontology annotations
Evidence codes: EXP inferred from experiment; IDA direct assay; IMP mutant phenotype; ISO sequence orthology

Genes annotated directly (20):
- AGT (angiotensinogen): ISO PMID:18829859
- AGTR1 (angiotensin II receptor type 1): ISO PMID:18829859
- CCR2 (C-C motif chemokine receptor 2): ISO PMID:12827053; ISO PMID:19421039
- CCR3 (C-C motif chemokine receptor 3): ISO PMID:20610836
- CCR5 (C-C motif chemokine receptor 5): ISO PMID:12556387
- CD36 (CD36 molecule (CD36 blood group)): ISO PMID:17003426
- CX3CR1 (C-X3-C motif chemokine receptor 1): ISO PMID:18322241
- FAS (Fas cell surface death receptor): treatment, ISO PMID:12506060
- FGF2 (fibroblast growth factor 2): EXP from CTD PMID:9301478; IDA PMID:11437330
- FLT1 (fms related receptor tyrosine kinase 1): treatment, ISO PMID:19647313
- IL17A (interleukin 17A): treatment, ISO PMID:22379030
- IL1RN (interleukin 1 receptor antagonist): treatment, IDA PMID:10359324; ISO PMID:12202509
- ITGAV (integrin subunit alpha V): ISO PMID:10664059
- KDR (kinase insert domain receptor): treatment, ISO PMID:18263815; ISO PMID:21691137
- MUC4 (mucin 4, cell surface associated): ISO PMID:17169838
- PECAM1 (platelet and endothelial cell adhesion molecule 1): ISO PMID:21719569; ISO PMID:22553751
- PPARG (peroxisome proliferator activated receptor gamma): treatment, ISO PMID:17625041
- SERPINF1 (serpin family F member 1): treatment, IMP PMID:19596319
- TNFAIP6 (TNF alpha induced protein 6): treatment, IDA PMID:20837529
- VEGFA (vascular endothelial growth factor A): EXP from CTD PMID:9301478; ISO PMID:21325621; ISO PMID:22467572

Further genes annotated to more specific terms (1):
DDR2

Disease: corneal neovascularization
New blood vessels originating from the corneal veins and extending from the limbus into the adjacent CORNEAL STROMA. Neovascularization in the superficial and/or deep corneal stroma is a sequel to numerous inflammatory diseases of the ocular anterior segment, such as TRACHOMA, viral interstitial KERATITIS, microbial KERATOCONJUNCTIVITIS, and the immune response elicited by CORNEAL TRANSPLANTATION.
Identifier: DOID:11382
Synonyms: Corneal Angiogenesis; Corneal Neovascularizations
Parent terms: is a corneal disease; is a keratitis; is a Ocular Neovascularization
Child terms with annotated genes: Warburg-Cinotti Syndrome (1)
